U2 snRNP binding
Homo sapiens, Gene Ontology annotations

Binding to a U2 small nuclear ribonucleoprotein particle.

Identifier: GO:1990447
Parent terms: is a snRNP binding
Aspect: molecular function
Evidence codes: IEA electronic annotation

Genes annotated directly (2):
- SNRPB (small nuclear ribonucleoprotein polypeptides B and B1): enables, IEA
- STRAP (serine/threonine kinase receptor associated protein): enables, IEA
